Kinase: UHMK1 (U2AF homology motif kinase 1)
Species: Homo sapiens
Database: KEA3, prePPI library
Content: binding partners predicted by PrePPI

Interacting proteins (736):
A1CF, ABI1, ABL1, ABL2, ACTR3, ACVR1, ACVR1B, ADNP, AGFG1, AGGF1, AGO2, AK7, AKT1, AKT2, ALK, ALYREF, ANAPC4, ANKIB1, AP2B1, AP4E1, AP5M1, APC, APP, APPBP2, APPL1,
ARF6, ARFIP1, ARHGEF2, ATF1, ATM, ATP1B1, ATP7A, ATR, ATXN1, AURKA, AXIN1, AXL, BARD1, BARHL2, BCAP31, BCL10, BCL2, BCL3, BCL6, BDKRB2, BLZF1, BMI1, BMPR1A, BMPR1B, BMPR2,
BOLL, BRCA1, BRF1, BTK, BTRC, BUB1, BUB1B, BUB3, CAB39, CABLES2, CAD, CALR, CALU, CAMK1, CAMK2A, CAMK2B, CAMK2D, CAMKK2, CAND1, CASK, CASP3, CAV1, CBX5, CCAR1, CCHCR1,
CCNA2, CCNB1, CCND1, CCND2, CCND3, CCNF, CCNG1, CCNG2, CCNK, CCNT1, CCNT2, CCNY, CD28, CD2AP, CD44, CDC27, CDC42, CDC42BPA, CDC7, CDH1, CDK1, CDK12, CDK13, CDK2, CDK4,
CDK5, CDK5R1, CDK5R2, CDK6, CDK7, CDK9, CDKL5, CDKN1A, CDKN1B, CDKN2A, CDKN2B, CDKN2C, CDKN2D, CELF1, CENPE, CEP120, CEP57, CHEK1, CHEK2, CHUK, CIRBP, CLK1, CLK3, CLK4, CLTC,
CNKSR3, CNST, COG2, COPA, COPB1, COPS5, CORO1C, CREB1, CSE1L, CSNK1A1, CSNK1D, CSNK1E, CSNK1G2, CSNK2A1, CSNK2A2, CSNK2A3, CTIF, CTNNB1, CTR9, CUL1, CUL2, CUL3, CUL4A, CUL5, CYLD,
DAPK1, DAPK3, DAZ1, DAZL, DCAF6, DCLK1, DDX1, DENND1B, DENR, DHX9, DICER1, DLG1, DNAJC10, DOCK7, DSTYK, DTL, DUSP16, DYRK1A, DYRK2, EEF1A1, EEF1B2, EEF1D, EEF1G, EEF2K, EFCAB7,
EGF, EGFR, EIF1, EIF1AD, EIF1B, EIF2AK1, EIF2AK2, EIF2AK3, EIF2AK4, EIF2B1, EIF2B2, EIF2B5, EIF2S1, EIF2S2, EIF2S3, EIF3A, EIF3B, EIF3C, EIF3D, EIF3E, EIF3F, EIF3G, EIF3H, EIF3I, EIF3J,
EIF3K, EIF3M, EIF4A2, EIF4A3, EIF4B, EIF4E, EIF4E2, EIF4E3, EIF4EBP1, EIF4EBP2, EIF4G1, EIF4G2, EIF4G3, EIF4H, EIF5, EIF5A, EIF5A2, EIF5B, ELAVL1, EMD, EP300, EPHA4, EPHB2, EPRS1, ERBB2,
ERBB3, ERBB4, ERN1, ERN2, ESR1, EXOC5, EXOC8, FAF1, FEM1B, FEM1C, FER, FGFR1, FLNA, FLT3, FMR1, FN1, FRS2, FXR1, FYN, FYTTD1, G3BP2, GAB2, GABPB1, GALNT1, GALNT2,
GALNT3, GAPVD1, GLE1, GLI3, GNA13, GNAQ, GNB1, GOPC, GRB2, GRK2, GRK5, GSK3B, GTF2B, GUCY2F, HBP1, HDAC1, HDAC2, HECTD1, HEXIM1, HIPK3, HMGB1, HNRNPA1, HNRNPD, HNRNPU, HSP90AA1,
HSP90B1, HSPA4, HSPA5, HSPA8, HSPA9, HSPB1, HSPD1, HTT, IARS2, IBTK, IFNG, IGF1R, IGF2BP1, IKBKB, IKBKE, IL11, IL1B, IL6ST, ILK, IMPACT, INPP5K, INSR, INSRR, IPO5, IPO7,
IPO8, IRAK1, IRAK3, IRS2, ITCH, ITGA2, ITGA4, ITK, JAK1, JAK2, JAK3, JUN, KALRN, KAT2B, KHDRBS1, KIT, KMT2A, KPNA1, KPNA4, KPNA6, KPNB1, LAMB1, LARS1, LATS1, LATS2,
LIF, LIMK1, LIN28A, LMNA, LMTK1, LMTK2, LRRK2, LSG1, LYN, LYST, MACF1, MADD, MAGOH, MALT1, MAP2K1, MAP2K4, MAP2K6, MAP2K7, MAP3K1, MAP3K10, MAP3K11, MAP3K12, MAP3K13, MAP3K2, MAP3K20,
MAP3K21, MAP3K3, MAP3K4, MAP3K5, MAP3K7, MAP3K9, MAP4K1, MAP4K2, MAP4K5, MAPK1, MAPK12, MAPK14, MAPK15, MAPK6, MAPK7, MAPK8, MAPK8IP1, MAPK8IP3, MAPK9, MAPKAPK2, MAPKAPK5, MAPRE1, MARK2, MARK3, MATR3,
MBTPS1, MCM3AP, MDM2, MDM4, MED1, MEX3B, MIB1, MIF, MKNK1, MKNK2, MLX, MOB1B, MORC3, MRE11, MRPS10, MSH2, MTBP, MTIF2, MTIF3, MTOR, MTPN, MYC, MYCBP2, MYLK2, MYO3A,
NAA15, NBN, NCBP1, NCBP2, NCF1, NCK1, NCK2, NCOA5, NDFIP2, NEDD4, NEK11, NEK2, NEK6, NEK7, NEK9, NFKB1, NFKBIA, NFKBIB, NFKBIE, NFKBIL1, NIBAN1, NLK, NOTCH1, NOTCH2, NPM1,
NTRK3, NUFIP2, NUMA1, NUP107, NUP133, NUP160, NUP205, NUP214, NUP42, NUP43, NXF1, NXF3, NXF5, NXT1, OMG, OSM, OXSR1, P4HB, PABPC1, PABPC4, PABPN1, PAFAH1B1, PAIP1, PAIP2, PAK1,
PAK2, PAK4, PAM, PCNT, PDGFRA, PDGFRB, PDIA3, PDIA6, PDLIM5, PDPK1, PFAS, PHAX, PHIP, PHKG1, PHKG2, PIAS1, PICALM, PIK3R1, PIK3R4, PIM1, PIM3, PINK1, PIWIL2, PKDCC, PKIA,
PKIG, PKMYT1, PKN1, PKN2, PLK1, PLK2, PLK3, PLK4, PLS3, PML, POC1B, POLDIP3, POM121, POM121C, PPP1R12A, PPP1R15B, PPP2CA, PPP2R5C, PRDX1, PRKAA1, PRKAA2, PRKACA, PRKACB, PRKAR1B, PRKAR2A,
PRKAR2B, PRKCA, PRKCB, PRKCD, PRKCE, PRKCI, PRKCQ, PRKCZ, PRKD1, PRKDC, PRNP, PRP4K, PSEN1, PSMA1, PSMA3, PSMD1, PSMD10, PSMD2, PSMD4, PSME3, PTK2, PTK2B, PTPN11, PUM1, PUM2,
PYM1, RAB11A, RAB14, RABEP2, RAC1, RAD21, RAD23B, RAD50, RAE1, RAF1, RALA, RAN, RANBP2, RB1, RB1CC1, RBBP4, RBM14, RBM3, RBM38, RBM8A, RBPMS, RET, RHOA, RIMS1, RINT1,
RIPK1, RIPK2, RNF6, ROCK1, ROCK2, RPL22, RPL27A, RPL5, RPS20, RPS3, RPS3A, RPS4X, RPS5, RPS6KA3, RPS6KA4, RPS6KA6, RPS6KB1, RPS6KB2, RPS6KC1, RPS8, RSF1, RSRC1, RTN4, RYK, SAMD4A,
SBK1, SCYL2, SDAD1, SDCBP, SEC23A, SEC23IP, SEC61A1, SECISBP2, SELENOT, SEPTIN2, SERBP1, SET, SF1, SF3B1, SFN, SGK3, SIK1, SIK3, SIN3A, SIRT1, SKIL, SLK, SMAD2, SMAD3, SMAD4,
SMAD7, SMARCA4, SMC3, SMG1, SMG5, SMG7, SMURF1, SNCA, SNRK, SNX14, SNX6, SOCS1, SOX2, SP1, SPEG, SPTBN1, SQSTM1, SRC, SRCIN1, SRP9, SRPK1, SRPK2, SRSF10, SRSF5, SSR1,
STAM2, STAT1, STAT3, STAT5A, STAT5B, STK11, STK17A, STK25, STK26, STK3, STK38, STK38L, STK39, STK4, STMN1, STRADA, STRADB, STT3B, SUMO1, SUMO2, SYK, SYNCRIP, TAF1, TAOK1, TAOK2,
TAOK3, TAP2, TARDBP, TARS1, TBL1XR1, TCF7L2, TERF1, TERF2, TGFB1, TGFBR1, TGFBR2, TGS1, THBS1, THOC1, THOC2, THOC3, THOC7, THRA, THRAP3, TIA1, TLK1, TLR3, TLR7, TNF, TNIK,
TNK2, TNKS, TNKS2, TNPO1, TNRC6A, TNRC6B, TOMM70, TONSL, TOP2B, TP53, TP53BP2, TPR, TRAF6, TRAM1, TRIB1, TRIB3, TRIM21, TRIM28, TRIO, TRMT6, TRPM7, TRPS1, TSC1, TSSK1B, TTK,
TXN, TYK2, UACA, UBD, UBE3A, UBR2, UCN, UHRF2, ULK1, ULK2, UPF2, USP33, VARS1, VASP, VAV2, VAV3, VCP, VHL, VRK1, VRK2, WASF2, WASL, WDR48, XPO1, XPO6,
XPO7, XPOT, YBX1, YES1, YWHAB, YWHAE, YWHAG, YWHAH, YWHAQ, YWHAZ, ZAP70
